# Tip cells, Pancreas

Organism: Mus musculus
Source: singleCellBase
Tissue: Pancreas

Markers, PMID 30737258 (3):
Cpa1 Ptf1a Rbpjl

Markers, PMID 31160421 (2):
- Cpa1 (carboxypeptidase A1, pancreatic)
- Myc (Myc proto-oncogene, bHLH transcription factor)

Papers: Defining multistep cell fate decision pathways during pancreatic development at single-cell resolution | Comprehensive single cell mRNA profiling reveals a detailed roadmap for pancreatic endocrinogenesis
